Organism: Homo sapiens
Source: Enrichr library Rummagene kinases
Set type: gene sets mined from supplementary tables of open-access papers
Resource: https://rummagene.com/

Genes (35):
ACTG2, ATF3, CCL21, CD22, CD37, CDC42EP3, CIITA, CNN1, DENND2D, DES, DIO2, DOCK10, DSTN, FGD2, HHIP, ISL1, MS4A1, MYH11, MYL9, NIBAN3, NR4A1, PAX5, PCP4, PDLIM3, PLCB2,
PTPRC, RASGRP2, SORBS1, SPIC, SPOCK3, SRD5A2, STC1, STK10, TBC1D10C, TCF7

Set: PMC6288156-41416 2018 321 MOESM1 ESM.docx-8-Table S9 Differentially Expressed Transcript In Metastatic Tissue Samples MET Versus Cancer Tissue Samples CAN Top 20 1 MET
Study: PMC6288156
